Factor: ZBTB14 (zinc finger and BTB domain containing 14)
Organism: Homo sapiens
Source: ChIP-Atlas target genes
Method: ChIP-seq peaks within 1 kb of the transcription start site, averaged over public experiments; at most 1,000 genes are listed

Genes ranked by mean peak score (1000):
HSPA2, SRSF11, LRRC40, DYNC2H1, WDR45B, TAOK1, NDUFB6, THOC1, LYPLAL1, UTP23, FGF7, ADAM22, ANKS6, SGPL1, SNX12, TRIM33, PAIP2, NDUFV2, PDS5B, DHX15, PPP4R2, PBRM1, GNL3, MRFAP1L1, NBN,
GON4L, HOXA5, EIF4H, TRMT2A, RANBP1, BTBD1, PRKCE, UBAC1, GPAT4, IKZF2, C5orf24, RABGAP1L, CAMLG, GFER, UBXN2B, THAP12, GVQW3, ALG6, SPAST, KICS2, SAP30, MRFAP1, TM7SF3, UBAP2L, LTAP1,
ARMH3, BSN, ZNF26, CLN5, MAK16, THUMPD2, GNB1, MELK, ESPL1, SUMO3, CUL5, FKBP1A, CBX7, PLEKHF2, MBTPS1, MRPL45, CDK13, SDHAF3, ZNF41, CDON, CSDE1, FLYWCH1, SLC25A11, RNF167, CDC73,
PLA2G12A, USP28, ASCC1, ANAPC16, USP6NL, ZFY, TFDP1, RPS15, PTPRA, GFUS, DHRS13, THEM4, OPN3, MIER1, CHML, CUTC, COX15, CHEK1, FBXO30, FGGY, MTMR3, TOB1, SH3GL1, SLC6A6, TM2D2,
RAD23A, ADAM9, SUZ12, DYNLT2, ERMARD, ATRN, TPBGL, PWP2, POM121, LOC102724159, KANSL3, TMEM39B, ARPC2, SF3B1, LIMA1, CFAP206, SFXN1, MAP4K1, EIF3K, UBE3C, CCDC34, TMEM214, CCAR1, ZNF84, PPM1E,
GSKIP, ATG2B, CNOT8, DNAJC5, LARP4B, AP2A2, GCFC2, NF2, BLOC1S4, ASXL2, PROSER2, USP31, KDM2A, ZFP69, SINHCAF, CAPRIN1, SRSF4, CLK4, KLHL8, LRFN3, ABCD3, ZNF3, RYK, CLK1, UPF1,
NFASC, KDM1A, C7orf25, ASPH, PAPSS1, TXNDC15, RAB6A, VHL, EPC1, PDSS1, HM13, PPP5D1P, CALM3, EPRS1, DCAF1, PATZ1, COX20, WDR12, CARF, METTL9, NFRKB, ACTN4, PRMT3, STAG1, NPAS4,
CHAMP1, ABCA3, RNF130, EPC2, RNF44, RTL10, RALGDS, GNB1L, DCK, TMEM254, POLE4, INTS13, FGFR1OP2, CORO2A, CABIN1, FAM168B, PCNX4, UBXN4, KDM4C, SREK1, FEM1B, MDM2, GNL2, MATCAP1, SPTAN1,
COXFA4, LUC7L2, SLMAP, DSN1, RPL3, VEZT, FGD6, IFIT5, PRKAB2, MYL5, CHD1L, ATP5ME, RABEP1, DAZAP1, FANCC, SAYSD1, CCDC171, C9orf40, ATXN7L2, VAPA, CLK2, TBL2, TBCD, TAF12, SPCS3,
HSF1, BOP1, DRAM2, CEPT1, BTBD3, SKIL, FMC1-LUC7L2, FMC1, PGPEP1, COP1, SFR1, ARFGAP1, YEATS2, CAPZA2, NCOA5, ZNF821, B3GAT2, PXT1, KCTD20, MCUR1, MCM9, THAP1, RALB, PPP2R3B, GALE,
RASA1, TPM1, SLC35F6, RAB10, MLH3, TMEM127, CIAO1, RRP1, PTPRF, CCDC88A, IFT140, CRAMP1, AATF, PDZD8, PPP3CC, C10orf95, GPATCH8, UBE2E3, PUM1, FZD3, ATXN7L3, GNA13, STAU2, OGDHL, PRKACB,
LIFR, SLK, KMT5B, CTSC, BTBD9, PDS5A, ZNF740, PRKAR2A, CSAD, MINDY2, DHRS3, ZBTB2, USP1, SMURF1, CRLS1, MTRFR, ITGB1, UVSSA, SLC25A12, BCLAF1, HLCS, BSG, HILPDA, EBAG9, BAG3,
CPEB2, PTAR1, UTP4, DERPC, CHTF8, ZDHHC5, PPP6R2, KDM7A, RBKS, BABAM2, ZSWIM5, MSH3, DHFR, RALGPS2, FCHSD2, PTPRG, SUMO2, TSLIG1, RBBP4, PTBP1, CD164, BCL2L1, ZBTB12, C2, ABCA5,
ZNF664-RFLNA, ZNF664, CCDC92, MAP4K3, CHST12, SNX27, AP3S1, ANXA4, AAK1, SSBP4, DLGAP4, STAG2, BTG3, ZZZ3, MLX, HNRNPU, PHYHIPL, RALGAPA2, NELFCD, PCID2, CUL4A, DENND2B, SPATS2, TCTA, RHOA,
RPL31, PPP1R3E, TMEM106C, TMEM145, HNRNPA3, MLLT10, VSNL1, MAPT, DRG1, GMEB2, MAP3K2, TMEM18, LASP1, TARBP1, ZNF185, EPS8, ELAPOR2, FBXL3, IKBIP, CHD1, APAF1, PFN2, MAML3, SMARCC1, SMARCA4,
DISC1, SPTBN4, MEIS2, AGTPBP1, ZNF318, FOXP1, RFC2, LRBA, AGO4, QRICH1, AP5S1, CIC, ADO, TP53BP2, ADRA2C, MAZ, SLC4A2, SPEN, CDKL5, RARG, SMAD5, RUFY1, RBM33, PTBP3, ANP32E,
VGLL4, FAM163B, ENTPD4, SRSF6, SCAP, KLHL24, SCAMP5, GPRC5C, PALS1, TRPM7, UGCG, COMMD3-BMI1, COMMD3, SOCS7, THOP1, ZFP1, RCAN3, HNRNPAB, ZBTB35, CEP135, LARP1, SORL1, FBXO21, SIAH2, BRWD1,
ROCK2, ASB1, SRSF3, CD58, F2R, PPP2R5A, PDIK1L, PTMA, PPP1R37, FUS, LAMC1, SMARCB1, CHIC2, SIAH1, CRY1, MATR3, SRSF1, LOC100289561, R3HDM2, HHAT, SERTAD2, TIGD2, REST, MAPRE1, EXOC6,
YTHDF2, TTC28, LYPLA1, NCOA7, RPL37A, UBXN2A, RAN, UNC93B1, RPP25L, MAML1, RNF187, SS18L1, PSMA7, PDCL3, ZNF547, TRAPPC2B, DNAJC9, ANKRD36C, SCN8A, UBE2V2, PARD6B, JOSD1, PTPN14, UBE2Q2, TPST1,
WDR87, SIPA1L3, RNF145, NOP14, GRK4, NAPEPLD, ATP2B1, LRIG3, PRPF40A, ARL6IP6, MAP2K7, ATG9A, ANKZF1, MBD2, NCKIPSD, ETAA1, ZNF205, DUSP28, ANKMY1, VTA1, NMBR, HECTD1, ZSWIM6, ZZEF1, CYB5D2,
ATG7, ANKRD36, ZNF217, TOMM6, ATOH7, ARRDC3, DNAJA1, APTX, HES1, PSRC1, MXI1, MSH5, TP53I13, TBC1D12, YPEL1, UBE2D3, FOXN3, CSGALNACT2, SMC5, RNFT1, ADARB1, SSH1, XKR7, HGS, ARL16,
ABI2, UBTF, PEDS1-UBE2V1, PEDS1, ALDH5A1, NSG2, CUL1, LMNB1, RBM14-RBM4, RBM14, OAZ1, SLC16A1, MTCH2, BCL2L11, PHIP, PIK3CB, CANX, NTMT1, CXADR, NEO1, LCORL, ARHGEF12, RNF146, MAP4, TMEM64,
RIF1, SYNCRIP, IRF2BP2, JMJD1C, COIL, NPEPPS, ARHGAP35, P4HB, PHF21A, MRTFB, RTN2, TMEM191B, AFDN, HNRNPA0, SSRP1, TMCC1, TRIM71, SFXN4, HIF1A, NR1D2, NKIRAS1, PGP, TCEA2, ETNPPL, GAB1,
UQCRH, STX6, LRRC41, TMEM250, PPP1R13B, PCIF1, MGA, SNORC, SLC16A6, LCOR, ARSG, TSC22D1, EVL, FUT8, FOXQ1, PIP5K1B, NOC3L, PGM2L1, PSMG3, OXSM, NGLY1, SNX10, TMEM170B, FAM227B, DTWD1,
RAP1A, YAP1, COQ10A, NEDD4, TXN, FBXL5, TFDP2, TBC1D10B, MYL11, AKAP1, NAGPA, MADD, PKMYT1, ANAPC4, H6PD, CBX6, WDFY2, NREP, AMMECR1, CD320, PACS1, FOSB, CSNK1G2, AGL, KIFC3,
FBXL17, SYT7, ZBTB14, PMS1, ORMDL1, BRD2, PLEKHH3, TLK1, PM20D2, GNAI1, WDR1, AUTS2, RAE1, IQSEC3, ZNF236, REV3L, SSH2, EFCAB5, DYRK2, EFNA4, OSTF1, NMRK1, MYO6, DIP2A, FASN,
CYCS, MAT2A, MAPK3, PSMA1, PPP3R1, PDE3B, CCDC170, NDUFAF6, CCNE2, PPM1A, TMEM191C, ZNF652, STAMBPL1, CADPS2, UBE2N, NOVA1, CRELD2, ALG12, BPHL, HEATR5A, CMBL, CCDC88C, NUMA1, LRTOMT, DMXL2,
OTUD7A, ADGRB3, SLC25A22, CD47, CBFA2T2, SAFB2, SAFB, GPHN, TRIB1, MPPE1, CERS6, RIPK1, GAA, PNKD, LRP12, AAMP, AMZ2, DPYSL2, BAG6, MCMBP, ZFX, PCNA, CDS2, PIK3R1, ATXN2L,
PHYKPL, MAP3K14, FAM151B, SOX12, SPTBN1, ZFP64, ARRB2, LANCL2, C2CD5, ANKRD18A, ARHGAP32, SLX4, HSP90AA1, SRCAP, LOC730183, CLSTN1, BRD4, DAG1, EP400, AIG1, BCL7B, SENP8, MYO9A, BOK, ATP11A,
ACSL4, SLC31A1, FKBP15, COBLL1, SRGAP1, SEH1L, PPA2, MYO1D, DTNBP1, DPF2, SMYD3, SCRT2, VDAC3, RFX2, IGF1R, SYNGR2, GSE1, HSPA8, CENPV, AVEN, SEMA3C, STS, PUDP, TRIM37, SCYL3,
GAB2, CEP295, RPS6KA5, DGLUCY, TMEM181, APBB1, LHFPL1, GTF2I, SLC2A4RG, TDG, PAXIP1, HERPUD1, KLF16, DIPK2A, RNF126, KIAA0232, EGR4, DDX3X, ZNF605, RNH1, SPOP, FN3K, BLTP3A, STRN4, FKRP,
CTBP1, TRMT61B, SMPD2, PPIL6, TSPAN7, LLGL1, TGFBR2, GRHL1, DIXDC1, ANAPC10, ABCE1, WWP1, TBL3, PTPN12, PFN1, KLF13, COPG2, REL, PACS2, BRF1, ATP13A1, GRSF1, DYM, TSNARE1, PRKCA,
MPHOSPH6, HP1BP3, ARHGAP5, MAST2, RHOBTB1, PUM2, STXBP1, H3-3A, RGS19, OPRL1, SCAMP4, MGAT5, ADAT3, PUS7, FBLN7, SRCIN1, DTNB, QKI, ANKRD9, STAT5B, STARD7, RNF170, HOOK3, CHST10, KLLN,
SHPRH, PHF1, ZCCHC3, APPL2, RABL2B, LAMP1, RNF152, EPN2, STX11, DR1, ST7, SNX3, FOCAD, GFOD2, MED25, TTLL6, JMY, ING2, EFNA3, MYCL, C4orf36, ZC3H18, ZCWPW1, MEPCE, HNRNPDL,
ENOPH1, VPS37C, RBFOX2, HSPA9, EED, RAB28, KMT2C, NFKB1, FBXO42, AMIGO1, HHIPL1, FHOD1, MTHFS, ACOT6, GNE, DENND1A, DCAKD, LSM2, MIF4GD, PLXNA3, MTCL2, C17orf58, ZC3H12C, PARVA, DUS2,
DDX28, SEC24D, CABLES2, ARF1, TSGA10, CGREF1, C2orf15, HADH, ELOVL7, YWHAZ, TLE1, CNIH1, C15orf61, NOL8, CENPP, KLHL32, ZNF706, MACROD2, MCPH1, FAM168A, ANKRD36B, CAMKK2, SLC25A19, FADS2, FADS1,
PBLD, HNRNPH3, SIRT5, BAIAP2, PMP22, SLC35D1, PSD, FBXL15, TFAP2E, SMYD4, RPA1, OTUD4, CTNNA2, MGST1, ABCB10, SLF2, MIER2, AP1S2, AHCYL2, BRD3, PRR7, TEX264, CDC16, MBD3, ZFYVE28,
SBK1, REEP3, KIAA0319, HIBADH, CFAP99, SLC25A39, IFT81, ZSWIM8, MRPL40, HIRA, VMAC, NDUFA11, BCAR3, MNMIP1, FBXO25, LRRC20, CCDC85B, POU4F1, PTP4A3, PDE8A, PIP4K2B, SIX5, MIDEAS, HPS6, TMEM201,
POFUT4, LPIN2, UBE2E2, CEBPD, DCLRE1B, AP4B1, PODXL2, NSD2, FAM234A, CLN6, USP24, RSAD1, PKNOX1, PCGF5, ZC3H7A, DCTD, TOR1AIP1, RAB3A, GPI, B4GAT1, STXBP6, NUDT3, ALG5, CDC42SE2, PHF7,
PEAK1, HMG20A, BAP1, DNAAF9, SULF2, SH2D6, MORF4L2, CDYL2, EIF5, THEM6, SPHK1, NDUFC2-KCTD14, NDUFC2, RHOBTB2, MEX3B, CIBAR1, FAM117B, CASP7, MTSS1, XPOT, SPIN4, ADM, DGCR8, ACTR10, VPS26B
